Organism: Homo sapiens
Source: Harmonizome dataset ENCODE Transcription Factor Targets (part 1 of 4)
Set type: transcription factor
Association: target gene-transcription factor associations by binding of transcription factor near transcription start site of gene
Measurement: transcription factor DNA-binding by ChIP-seq

Genes (10916):
CCT4, ACAA2, CNOT8, LOC441242, CWC22, ARHGAP12, CBX5, PCSK1N, MIR762, DERL1, LOC100131691, MEST, MIR4281, CHCHD10, BORCS7, MOSPD2, NRTN, HSPA6, IDH1, PFDN2, MIR2277, CYP2R1, CCDC149, DUOXA1, EBF4,
BBS9, ANKRD13C, MAD2L1, LIME1, AJM1, GDA, B4GALNT1, GTF3C2, CRCP, MBNL1, HNRNPA2B1, CFAP144P1, GSTZ1, OTUB1, APH1A, NEU1, POMK, IKBKB, IGSF9, FNDC3A, MNX1, KCNIP2, C11orf68, GGCX, PMS2,
CDS1, PDE4C, CBLIF, BMPR1A, MRPL23-AS1, COPZ1, LOC339529, ATRAID, DHX35, NR4A3, CDHR4, DAPK1, GPR18, HIP1R, CWC15, FCGR2A, IPO9, ACADS, H2BC17, METTL4, LRR1, FARP2, MTRF1, CYB5R3, C1orf159,
DHRS11, MIR3188, GALNT4, CHLSN, FAM177A1, CRIPT, JCAD, CEP19, LOC100506688, C1D, ATP8A2, GRXCR2, AGO3, DOK2, ITGB8, BTBD10, BTNL10P, ENDOU, DIS3L, HBB, NT5C3A, NR1I3, CARS1, GYG2, ITM2A,
GPN1, CDC34, CXXC4, GRIA2, INKA2, KCNMB1, GRAMD4, CARHSP1, LOC645166, CDHR5, MITF, MYEOV, CNST, LNX2, AK9, MOSPD1, NOS2, ALAS1, DNMT1, CORO1B, LILRA4, PHYHD1, ALOX5, FAS, CT83,
CMAS, PACS2, NRADDP, PFN4, HM13, DEPP1, CTSK, BUD13, MTHFD1L, OCIAD2, ARL6IP1, HNRNPUL2, GOT1L1, MTPAP, NRAP, MAFK, PCGF6, CCDC40, NCLN, FOXS1, MIR4513, PPP1R14B, IREB2, MYO10, KNDC1,
C1orf216, CACHD1, OGFR, FTO, IP6K1, FAM24B-CUZD1, NUBP1, CYP39A1, MESP1, NPC2, EIF4EBP2, NTF4, SHTN1, KPNA5, DRAP1, CTIF, PBRM1, DOCK8, CBARP, LRP2, CPSF4, MED12, H1-10-AS1, ANAPC5, FBXO11,
CHST10, CYP51A1, ANKRD40, CTRB2, H2AC25, MIR126, AHI1-DT, ERGIC3, MIR129-1, DCHS2, PGF, MIR642B, NLE1, ANP32B, NAALAD2, MUM1, MIF4GD, LRRN4, ALOX15P1, ENDOD1, MIR4488, BBS1, BORCS7-ASMT, ISOC1, LOC642361,
PPM1M, LOC100506178, PDCD10, PDLIM1, GAPDH, CD200, LOC100132356, CCDC71, PCLAF, CATSPER4, RUMY2, IDS, NPNT, GAL3ST2, GLMN, IL15, DANCR, FAM234B, C8orf44-SGK3, CCND2, GMCL1, FAM114A1, PAXIP1, DTD1, ATP13A2,
TSPOAP1, PACS1, NUCKS1, GARS1, DAB2, MIR192, DAAM2, BRCC3, SINHCAF, JAKMIP2, LYL1, LY6E-DT, ADAM10, CUL4A, CPA6, PIAS4, CRMP1, CEP78, PAPOLG, LRRC28, KCTD10, C16orf96, CTBP1, NKAIN2, FYB2,
LRRC24, MSTO2P, PGK1, GBP2, LGR5, CCRL2, AGAP3, BTN3A2, NR1H2, NOD1, NFATC2IP, CRYZ, CHURC1-FNTB, GMEB2, IGF1R, DNAAF2, FREY1, MAGIX, NAPEPLD, BAALC, MICU1, BCL6, ANKRD36, ACBD5, NMI,
KCND2, LYZL6, PARM1, ANKLE1, FGF13, LOC100507462, CROCC, APOBEC4, GID4, CXCL2, DXO, MCM9, OSGIN1, INSC, ACKR1, CALU, ELFN2, PHF5A, CTNNA3, KPNA6, DBF4B, PLCB1, MIR130B, MRFAP1L1, HPSE,
CIBAR1, BIRC7, HECW1, HMG20B, NDUFC2-KCTD14, NR2F2, GPR83, NDUFB9, EYA2, APOBEC3C, CBX1, CHKA, ARIH1, LARP4B, NAIF1, MIR5100, NPR1, MYB, NXPE1, OGFOD2, MIR3667HG, ASPHD1, CDC42BPG, MBD5, CHRND,
PLEKHM2, EPHB2, BRWD1-AS1, CD3D, MKS1, CYP3A5, CIAO1, NDUFA2, CHCHD4, APOBEC3B, ATG4D, NMRK1, CCBE1, EMID1, ARHGEF26-AS1, KRTAP2-4, LOC284009, PDLIM5, IKZF5, GRB10, DNAAF6, POP1, GRK5, AURKA, LINC00111,
CEP63, DNM2, KCNH4, GALNT9, MBTPS2, HILPDA, GABARAPL1, NDUFV3, NINJ1, LINC00336, HBM, IFT88, PLA2G4A, BRSK1, FAM53A, DVL3, BCL11A, LINC00862, PAK1, MOGAT1, TMEM121B, PNCK, ALDH8A1, P2RX4, GRK2,
ONECUT2, GSTT1, OR3A1, METTL13, NHS, MXRA7, H3C11, LMO2, DHRS1, FAM218A, DOCK5, OSR2, DDX31, ILF2, PHF10, CNN3, H1-5, FBXL17, CYSRT1, ING5, MIR124-3, H2BC6, HTR1E, MIR4520-2, HOXA4,
NDUFA13, PPP1R12C, AKR1A1, DRC11, PCBP2, GOLGA8B, ELK4, FAAP20, MDFI, HPF1, EXOSC1, IRGM, CUEDC1, FAM107B, MBOAT2, ITPKA, INPP4B, ARHGEF11, CWF19L2, PFKFB2, LRRK2, MRPS12, ARFGEF1, ABCD2, CUL3,
LINC01600, NCF4, HMGN3, AS3MT, JPX, KHDRBS1, C1QTNF8, MIR1226, LIN54, GFOD2, ATAD2B, HBA1, NCCRP1, LRRN3, MCRIP2, GINS3, DENND2C, CFLAR, NCOA2, HSD3B7, CNMD, CCDC34, RNF32-DT, PLSCR4, IFITM1,
FBN3, ABHD14B, PDS5A, MX2, MYCN, HAND2, LOC729506, PPP1R18, LHX3, CKAP2L, PDCD6IP, HNRNPA1P10, MIR1293, EIF3M, LRBA, H2AC8, CELSR2, CD8A, HUNK, KNSTRN, DLGAP5, CLYBL, BAIAP2, ACTR2, NME8,
OTP, FAM181B, CUEDC2, MIDEAS, ENDOG, HAND2-AS1, LOC283922, PLEKHF2, BOLA1, C2orf76, ELMO1, LMAN2, LY86, KCNG3, CSTF2, NBL1, DAPP1, CLDN11, KANSL1, MYCBP2, MUCL3, FBXO30, CCDC110, MIR4659A, DTX2,
CRY2, LINC02210, EML6, GPR63, LANCL1, DGLUCY, KAT6B, MIR4252, PCSK4, C1QBP, C6orf62, MMP11, HOXD1, CSTF2T, ARHGAP31, LRRC26, GTF2A1, FLJ42351, NEK7, OVCA2, PPP1R16A, PIAS3, ORMDL1, TESMIN, FBXL5,
KCNK9, NXPH3, GREB1L, CYBC1, VPS35L, BTN2A1, FBXL8, FCHO2, ASB8, CAMKMT, BCL2L11, HIF1AN, COLEC11, ARHGAP19, MIR4462, LOC284837, CPNE5, HPDL, LRP1B, MGAT3, LINC02870, ARHGDIG, MAP2K2, CSNK1D, BTBD8,
NPB, PKIB, ADSS1, LOC100505767, NDUFAF6, ABL2, PELP1, OTOS, CROT, CMPK2, PCDHB10, ARHGEF37, FBXL15, CYTOR, C15orf61, HPN, MARCKS, CLGN, ADAM12, MIMT1, AKR1B10, MGAT5, GRB14, MIR320A, MIR4736,
HSD17B10, COPS9, POU4F3, CORO2B, AK5, AIF1L, LAS1L, NGLY1, CDC45, KLK8, NKAPP1, H2AC12, PHF7, PEX16, EFCAB7, DYNC1I1, MIR4648, PALS2, LRP11, GRAMD2B, MBD6, H2AC18, NAA11, NCAPH2, DVL1,
MIR3065, FLJ13224, LINC00028, ADSS2, C3orf52, ERAL1, CCDC9B, ATG14, ANAPC10, NAA80, MRPL39, CLVS1, ENTREP3, CTNNBIP1, ABHD5, EIF2S1, ALG10, KIF9, MIR1306, BCDIN3D, AP1S2, MIR378D2, ARHGAP8, PINLYP, WASHC5,
POGZ, BCCIP, DLGAP1, LOC400655, EAF1, MORN5, OTOL1, LENG1, ACTR10, PHGDH, ATP6V1E1, GAS2L3, GDF1, KDSR, P4HA1, MEDAG, ONECUT3, BTN2A3P, FOXP2, EHD2, IFI27L1, CA9, CASP10, MND1, IBTK,
NRG2, AHCTF1, CES2, MIR411, DENND4C, MPHOSPH8, LIMCH1, BEX3, KCNA7, POLE, MTERF1, ELP3, MEIG1, NXPE3, H2AC17, FLT3, CDK1, BMS1, CKS1B, IFT80, PGS1, LOC100130992, PMVK, GSDMD, PEG3,
MISP, GLB1L3, LUC7L, MSRB1, MKNK2, PARP2, GBGT1, ACOT4, NOP9, CIB2, FUOM, CRISP2, MMP24, GPC2, DAO, CD164L2, MIR4677, FKBP4, LOC641367, PAPPA, CHCHD5, CECR3, FRMD8, H4C2, MIR3605,
ESD, MMS22L, PPOX, NOPCHAP1, NMNAT3, GALNS, PEX1, ING2, PDIA3, LTB, DRC7, CEBPG, FAM234A, CNTNAP2, MACROD1, DENND4B, CD58, ECSCR, CHST11, LTO1, INTS10, OARD1, NLRP14, GTSE1, ACTR3B,
KHSRP, PDLIM7, ARMCX2, LRCOL1, LOC100289511, PGAM2, MMADHC, NUP210, KIAA0825, CHRM1, NIPAL1, DCP1B, DEPDC7, MFGE8, FLYWCH1, LOC284648, DNAH9, MCM2, CD48, NSRP1, NIN, PDZK1, LRATD2, ARHGAP5-AS1, FH,
FOXD1, GALNT3, ATG4A, MRPL45P2, GALNT18, MIR376A2, ACTN3, MAP4, MIR34C, NSF, HNMT, MED13, PNMA3, C19orf81, HACD1, MED27, BTF3L4, GGCT, KIAA1614, KIAA0930, INAFM1, GGT5, MDS2, PM20D2, PPM1F,
DCAF4L2, MYH10, LOC728819, CDKAL1, SACK1E, NTN1, ARL6IP4, UQCC6, DNAH1, NAPB, MIR3175, PHF1, BARD1, MOB3B, LOC647323, EPX, DIPK1B, PIK3C2B, MINPP1, MRPL46, EYA1, H2AC20, ARHGAP19-SLIT1, ATPAF2, ANKRD20A5P,
HPRT1, CDKL2, GJD2, MIR4313, MILR1, CKB, NBPF3, KCTD21, PDPN, MIR550A1, KRTAP10-6, FLRT3, COL18A1, DLEU1, PDF, DNAJC8, LRRC47, POFUT1, FAM131C, MDC1, CASZ1, CLCN3, ARPC4-TTLL3, DHCR24, CUBN,
BCL10, KBTBD3, LOC344967, CIMAP1C, CRTC1, DIO1, DNAJC27, ADAMTS12, CATSPERD, CARD6, ERAP2, LOC728392, CPEB1, BAMBI, LARP1, ANAPC7, MIR3189, CHMP1B, KCNG1, CDK7, LRP3, GALNT14, ACD, MOCS2, BLZF1,
NME6, ARF3, HTR1A, NGFR, LOC283194, MIR147A, IL10, EPCIP-AS1, LACC1, GPD2, CCL26, MIR4692, LOC285074, KRT23, DNAJC2, GRM8, FAM124B, CHN1, COPRS, LRRC41, CTCF, LIM2, ABCC2, DSCR9, EIF2AK2,
ABCC13, IFITM10, HOXC5, ANKRD20A11P, NDUFB1, PODXL2, KLHL30, CLIC3, PLEKHB1, CENPL, GOLPH3L, HOXA11, DCAF5, LINC01565, MIR4664, MICOS10, GART, PPP1R10, CHCHD3, AKAP11, BCO2, PHF13, C2CD4D, FRMD6-AS1, NIPAL2,
NXNL2, COL8A2, DCAF7, CCL4, GSTM4, COL4A4, FBLL1, MUTYH, KLF11, KDM4A, DUSP22, NAA35, CD52, C14orf132, MDH2, EML1, GTPBP6, CT62, CBX7, OXA1L, CREG1, KRTAP3-3, ARL5A, ASB7, PKNOX2,
PNKP, MIR3622A, CEP57L1, MRPS35, CSF2RBP1, DNAJC17, KPNA2, CCDC159, FOXJ1, CRTC2, ARMH3, PLAU, SLX9, MIR486-1, ADH5, EPOP, CXCL3, GAR1, GOLGA3, LZTS3, OR2AE1, KRABD3, DBIL5P, OSBP, RETREG2,
KIF5C, MAGEE1, KTN1, MVK, DAPK2, MKKS, FAM76B, MIR4751, CLN3, EPHB4, IVL, LGR6, HLA-H, FKBP14, ARMH4, DCAF17, CITED4, PDXK, KLKP1, CD28, CANT1, ATP2B1, E2F4, PFKFB3, POC1B-GALNT4,
CLK3, INPP4A, MAB21L4, B3GALT6, EIF2B1, ADGRG1, ABCD3, HOOK1, NDUFB2, GMPPA, MYPOP, KLHDC7B, OPHN1, MTCH1, LBH, DHRS7, ATXN2, CLTCL1, NFIB, APOB, LOC100652768, NIBAN1, LOC400940, FAM168A, COPG1,
PNP, HS3ST1, ETNK2, ANKRD63, DNAI7, OTOR, MIR181C, LOC729609, HAX1, ITGA4, HCG25, GPR137C, NEFL, MIR181D, TEX55, NUP93, PPP1CB, MED20, LOC100131347, OSTM1, NUP155, HADHB, DEF8, IL19, MTFR1,
ADAMTS5, CCDC162P, GNAS, HSCB, AAMP, LAMP2, LOC100379224, ELAC1, NHLRC1, IFIT1, MIR1253, ANKRA2, IL18RAP, NIPSNAP1, MTMR2, DDIT4, NCKIPSD, NIM1K, NFASC, PCBD2, PCDH10, C2orf80, CLPX, CDC25B, AMZ2P1,
CACNG7, ANKRD19P, PNKD, EHMT1, MIR19A, ARF1, DCDC1, DCTN5, MIR4633, CCN1, LOC283856, IL36G, MTMR12, CDNF, ACAD9, MED23, MINK1, PDE3A, PPP1R3D, ACER2, METTL16, LIN28B, CHD8, PPP3CA-DT, DNAJC18,
BNIP3, C19orf47, CYB5R5, ATOSB, BABAM1, PARP1, MRPL57, PIP4K2C, KRTAP13-3, GEMIN4, MRPL3, KIF25, NFKBIZ, COCH, ADRA2C, HPS1, ERCC2, ATAD5, PDLIM4, CHMP4B, NUDT21, LOC440028, PAN3, B4GALT7, ADAM17,
P2RY1, GPRC5C, IFNLR1, COX10, FBXO27, PIM2, PATL1, STUM, CSF3, LOC100288748, OSR1, CCDC86, CIAO3, ATP11A, MAPK8IP3, C5AR1, COG6, PDXDC2P-NPIPB14P, CLP1, ARMH1, GATA5, MIF, BEGAIN, PACSIN3, ERF,
EGR2, EMC10, KLHDC4, FBXO46, MYOF, CD1D, DCDC2B, CCDC74A, COQ7, LOC440600, ACTB, CCDC51, FAIM, CA5BP1, MIR3176, ITGB3BP, BCAS3, KDM6A, LOC648691, CHI3L2, CCT6A, MIR3909, POLR2A, FGFBP3, ANKRD1,
NRN1, MIR4279, INTS7, INO80D, FRRS1, IL17REL, GEMIN8P4, PFAS, LOC286190, HAVCR2, CFDP1, JOSD1, KLHL27, NTPCR, FAM24B, ERCC6L2-AS1, PCDHGB1, RIPOR2, MBOAT7, CCDC17, FOXO3, POLR2I, LOC145837, MANEAL, LUZP1,
PIGG, PARD6B, NKD2, CCL20, ADGRD1, ITPRIPL2, OLFM1, IL40, C18ORF21, ASB16, CDON, OGG1, MED14, ALPL, CCDC136, CD248, CENPK, FKBP15, LINC00473, DRAXIN, PCDH7, PDSS2, GNPDA1, NFS1, APPL2,
ATP5PO, MIR3926-2, MYLIP, LYPD4, DMAC2, MORC2, IDUA, BBOF1, LRCH4, IGF2-AS, POLB, FERRY3, CKLF, NDUFB7, CDK11B, LIPT1, AURKB, EGR4, GRK6, CLDN19, POLR3F, BAG1, BRIP1, DAGLA, IRF9,
KIF20A, ANLN, ARAP2, ADAM19, ABCB8, DRAM1, DGKE, EPM2A, CSDE1, CASP2, CDH15, PPP1R35, GRIN1, MIR4258, TEDC2, CBS, INO80B-WBP1, MIR4683, ANPEP, PPP1R3B, ANKHD1, NAB2, FAM86C2P, LMOD1, AP2M1,
ACTN1, PLOD1, INO80C, GPRASP2, EIF4E3, NIF3L1, FGFBP2, ARRB1, NRG4, NOD2, IL17B, MORC2-AS1, ADAM23, MMRN2, BBLN, LRRC40, PPP1R2, GPR173, KIF26B, HTRA1, ATP7B, MIR3148, DDB2, EFNA1, NANOS1,
POGLUT1, HIF1A-AS2, CRX, CETN4P, ATM, ATG4C, BRICD5, ALS2CL, GSR, CHST3, NME5, FANCI, NCMAP, CCDC137, EME1, GOT2, CENPM, GPER1, LINC01590, SACK1B, BSG, COX8A, HMGCR, CBR4, MPV17,
PNPLA3, GLIS2, KARS1, LARS2, SLC75A1, DCUN1D3, HSD3B1, ABCG4, CTSZ, COPB2, MAPRE3, MAP7, LINC01551, PMEPA1, MAGEA12, KRT28, ABHD3, GPATCH4, LOC727896, CD19, ACAT1, KCNQ4, AVEN, BAIAP2L1, LTV1,
NUDT17, PILRB, MIR759, GGPS1, NUDCD3, ERV3-1, MGLL, KCNJ11, AFG1L, CDK10, KRABD4, MFSD2B, AK2, KCNA2, MIR4732, ANKRD27, LGALS14, NTMT1, COX11, ICAM5, GDI1, LTK, MIR17HG, AMER1, NFE2L3,
LMNTD1, NTRK2, COQ5, DDX53, PABPC4L, EMC2, LAMB1, FLJ36777, ODC1, ASPSCR1, COL4A1, CD3G, PDE7A, NUDT2, MTO1, MORN4, LOC100131496, ANO1, LRRC71, CPO, COL6A4P1, HSP90B1, NUP188, LAMTOR5, MDFIC,
ABCG2, GINM1, MARCHF8, AMPD3, IL2RB, LOC730668, KTN1-AS1, NQO1, INPPL1, LOC442497, H3P6, MRPL44, METTL23, NR1I2, NXF1, ATP2B2, C1orf220, AATF, OPRM1, HEBP1, DDT, LACTB, NPY4R, CNOT6, LAD1,
MIR3131, NUP35, NOP53, DGCR6L, CLK1, KCNT2, OSER1, MIR449A, MIR4791, MRPL30, NPHP3, ELAPOR2, LARGE1, ARF6, CINP, CREBBP, NRM, NLRC3, LOC100630923, NR3C2, LOC100130880, NANP, EIF2S3, ITGA10, NCKAP1L,
MYO5A, MIR1207, NUAK1, MRM2, LUC7L2, KCTD2, NUP62CL, OR5H2, GABBR2, MARK2, MYO6, LLGL1, GLIPR1L1, ALG6, PCBP1-AS1, DAG1, CCDC116, CSRP2, MAPK4, NFYB, HDAC7, HERC6, ATF3, MIR1265, PPARA,
TCIM, MAP3K7, ADAMTS14, AAAS, ATP1A1, MLH3, MIR376B, C17orf100, CHERP, FBXL12, CYP17A1, APOE, PDCD11, JADE3, IFT122, ADM, SPACA9, ABT1, DDX17, ENO4, CALHM3, PLA2G2C, LOC100287792, ATRIP, LOC728323,
PIM1, CYP4F12, MIR4253, FNIP1, PARP3, EXOSC10, FKBP5, KCNJ6, IKBIP, PHF2P1, LONRF3, MED9, ANKH, S1PR3, MYO1E, LEMD3, FANCE, PODN, AP2B1, MRPL27, B3GNT2, MCF2L-AS1, ARHGAP23, MEIS2, PCID2,
NDUFA8, PGGHG, MTA1, F2RL3, CAPN8, B4GALNT3, GATD1, ATG13, CHRNE, PIPOX, NME9, IL2RA, BDNF-AS, HDAC10, PCDH18, LOC644838, OPA1, HACD2, KREMEN1, CRYBG2, FGF20, MAP4K1, CRK, DDX6, CLIC5,
CBR1, CALHM6, PDE2A, EPHB3, AKR1B1, ASPDH, ANKRD18A, NT5M, POLK, FAN1, CLDN6, KCTD12, MXD1, MYH14, KIAA0319L, CABP2, PIGO, IL3RA, MIR1915, AP1AR, HOTAIRM1, ABLIM3, OSBPL5, NUP43, GPR55,
MUC2, GNG13, ISY1, FBXL16, EMP1, MC3R, RTL8A, NEUROG1, FMNL2, MTG2, PLEK, LDLRAP1, MIR1913, ATG2A, ASCL2, C10orf88, LOC644145, LAYN, MAGI2, IGBP1, KIRREL1, CEACAM1, MPND, ISG15, MFSD8,
FTSJ3, NGEF, ECHS1, MIR23AHG, IL22RA1, ID3, DDR2, NAP1L5, DYNLT3, CHAC2, CSF1, SPINDOC, GABRB2, CFAP91, A1BG, INHBE, ANKRD23, KLHL3, GFRA3, ANKK1, FAM47E, EPPK1, LOC100130417, MIIP, CENPF,
HAUS3, NTAN1, ZNG1C, MCTS1, HYCC1, DHRS12, PGD, AGER, CT45A6, MIR4466, ERBIN, MZT2A, MACIR, HYLS1, CREB3L1, C4orf33, IRS1, MIR3153, ATIC, KHDRBS2, CHST7, FAM3A, LRRCC1, NFATC2, BEND4,
EIF4B, C3orf70, MBLAC1, KIF15, INTS6, PGRMC1, GLT1D1, ARMCX5-GPRASP2, COX8C, DOC2A, NDUFS8, CDC20B, NMNAT1, NKX3-2, NOC4L, COMMD8, PANX1, H2BC11, KLHL42, MLLT10P1, BICD1, ATP6V1G3, LYPLA2, APBA3, CHDH,
H3-3B, CDCP2, ATXN7L3B, DDX27, C2orf42, NUDT15, MIR296, CGN, NENF, BRWD3, AHSG, LINC00239, METTL15, P4HA2, FECH, FFAR4, KBTBD4, GLYCTK, MTHFD2, BRSK2, EID1, PHF21A, MRPL49, CEACAM21, PKM,
ECHDC2, PLA2G7, DPF2, AEBP2, LGALS4, BCL6B, ESCO1, MELK, PLEKHA1, IQSEC2, METTL6, DDOST, CHIC2, GGACT, NUB1, GAL, MED18, INPP5E, MIR3154, MIR135B, NFKBIL1, GOLGA7, OSGEP, CCDC120, BBOX1,
KHDC1, CHRNB4, HPGD, KSR2, CTNNA1, NUTF2, MOB2, BRD8, E4F1, MIR492, MRPS11, CFAP210, CPTP, IWS1, LINC00475, GADD45B, CMTM4, NAE1, GPR82, FOXA3, CIAO2B, LSMEM1, EMB, MAP6, LMBRD1,
GORAB, CCNB2, OAZ3, DEFB132, EXO5, CDK5RAP2, CD276, GLDC, CIDECP1, POFUT4, IRF3, MIR4531, MBOAT1, LPIN1, IKBKG, CDKN3, LIN7C, KCNIP3, HNRNPLL, POLR2F, KMT2C, DNAJC22, CSF2RA, CCDC39, APBA1,
WDCP, POP7, MCTP1, DMRTA1, ABHD6, CD2, GAB3, ARIH2, IL11, GRIN2D, LINC00494, CHP1, EML2, TENT5C, MIR933, BAHCC1, MIR3180-4, GRIK4, PNRC2, ENO1, CDC42EP1, ABRAXAS2, MIR30E, GPNMB, GHSR,
CDCA7L, MTF1, FGF18, MBTPS1, NAT8B, CD99L2, GAS6, PITPNM3, HIPK3, OSBPL7, LRTOMT, EPHA5, MYO9A, CNIH1, P3H3, ARHGAP40, CACNB2, CARD11, B3GNT5, DNER, DNAH7, ARL1, LRMDA, INPP5B, NGRN,
GEMIN5, ADSL, LINC02817, CPEB3, NOTUM, DROSHA, CSRNP2, CARMN, PKD2L2, PLA2G15, CEP162, KDM2A, EPC2, HMGCS1, JADE1, CALM3, HNF1A-AS1, NUDT4B, CELF3, MIR4636, MBD2, DZIP1L, MIR614, MX1, CREG2,
CAMSAP1, ADAMTS7, DLG1, FBN2, OAT, KATNA1, LSG1, CNN2, MIR20A, ASAP2, EMP2, GIT2, MAGEB2, GATAD1, FAM47E-STBD1, NCF2, MAPK14, ERVK13-1, MIR1-1, APOD, DGKI, CYTH2, KATNIP, ESPN, NUDT9,
HNRNPH3, CDK2, PARP10, DNMT3B, PPIE, CBX3P2, MIR4681, LINC01588, POLH, OR5W2, LPP, NUCLEOLIN, MED16, GNA13, KLHL15, MRPS24, ATP7A, KIAA0319, ADGRG5, HIGD1A, CCNE2, FOLR1, PLXDC1, C9orf43, FAM222B,
HOOK2, CHAF1A, FMNL3, NPC1, LGALS2, ANXA6, L3MBTL1, KDF1, MIR7-3HG, AP5Z1, NAT8, DHRS4-AS1, MIR298, GPR158, LINC02913, COQ6, CECR2, MIR638, C2orf72, CSRP1, L3HYPDH, ICAM3, OSBPL10, FAM27C, COQ4,
CDKN1B, BTN3A1, EDA, MIR4505, MKLN1, MCM5, JUNB, NIPBL, MIR4690, DUS2, MIR3615, PPFIA3, LEPR, NKTR, BACE2, DERL2, HAGH, MIR497, AKAP8L, PLXND1, NXT2, ING3, GANC, CD93, ADGRG2,
BMP2, PKLR, PLEKHA3, MIR1976, NAXE, TMEM273, LRRN2, IP6K2, CARS2, IRF8, NLRP10, NATD1, EPB41L4A-AS1, HVCN1, LOC220729, CLASP2, HERPUD2, PDGFB, NKAPD1, AP4E1, NLN, KRT6A, MMP7, FBXL19-AS1, ALPK1,
POLE3, MUC1, FRG1, GPR50, CAV2, FAM171B, EIF3D, LSM3, APCDD1L, CGAS, MATCAP1, INSM1, MAP9, H4C8, MIR3150B, CIAPIN1, ADAMTS9, MIR4468, FBXW9, IFI6, C10orf95, MED21, CNKSR3, DIRAS3, HAUS6,
INE1, CISD2, PERP, HHEX, MIR146B, MRTFA, GOLT1A, MAN1C1, LHB, ERCC6L2, MUC15, ABCC5, MIR203A, DNAJB12, LZTS2, BCL11B, GSTA2, ALG11, HKDC1, H2BC18, ATP2A2, CBY3, ECE1, HOXB2, GRB7,
MIR21, PHLDA3, MGAT2, GALK1, ELOVL5, EIF4E2, AGAP11, CALCOCO2, HLA-DQA1, ARHGEF1, ITGBL1, LINC00207, H4C13, MAGI3, JARID2, ACSS3, BMF, LINC00339, GON7, ARSB, IRAK2, EDN1, HDLBP, ATXN7L2, MECR,
MSL3B, OFD1, APOBEC3G, MCAM, AKIRIN2, GKAP1, ASAH1, HOXA5, DNAJA3, FBXL9P, L3MBTL2, CSPG5, MYO19, IER2, HACD4, PRECSIT, EBI3, PLS3, GLRX, CSF2RB, OOEP, MMP2, CSNK1E, DCTN6, GLUD1,
AHNAK, MAPK8, GUCY1A2, GLMP, BCAS4, EPHA2, CEP250, MIR10A, NUS1, NODAL, MYH16, KNOP1, MIR3136, C20orf203, MIR365A, CPXM1, GYG1, HSPB7, ENKUR, C12orf43, CTTNBP2, ATP1B2, CYP26A1, GJC2, LOC643387,
DYNC2LI1, DNAJC9-AS1, ITPKB, HCST, HNRNPL, TIMCC, IQCC, ARHGAP22, ARSD, HEATR5A, PHTF1, LYPD2, AQR, ATP6V0C, AGGF1, JAM2, CCDC138, KDM5A, HSF4, MRPL1, LOC644656, MT1G, PIK3R1, CFAP20, ASF1B,
PPA1, CRISPLD2, EHBP1L1, MIR212, MIR4437, GATC, PPP1R26, RHEX, NCR2, DNAH5, EXT2, MIR658, LETM1, CDHR2, PAFAH1B3, MIR3199-1, IQGAP2, GLOD5, CHRNG, POLA1, LOC100130705, MAPKBP1, POLR1A, ERFE, PER2,
MIR4500HG, BTF3, FGL2, KANK1, DEDD, NUDC, BTBD2, LRRIQ3, CFAP53, PPM1K, IL17RC, HGH1, POLR3C, BCAN, LOC100128288, BEAN1, ADAMTS1, CSTPP1, MIR4663, PAX6, HPS4, CNDP2, ADTRP, NUDT14, GYS1,
CHGB, PAXBP1-AS1, PABPC4, MRPL48, PKDCC, MIR3649, PPP1R14A, MGST2, MERTK, ADAMTSL5, FABP3, LOC728024, MMACHC, MMP9, PALS1, FBF1, MIEF1, BLOC1S3, HNF1B, COPG2, CTNNB1, HCG4, PCOLCE, MTHFD1, FNTB,
GTF2A2, FIBP, KCTD16, MBTD1, ACSM3, MANF, NPRL3, NTN4, MACC1, KCMF1, MTARC1, ENO3, HELQ, WASHC2C, METAP1, KCNC1, NISCH, MIR4659B, ARRDC3, KLHDC9, MYLK, LOC645434, DDX41, AKAP17A, ANO3,
ELOF1, MTIF2, MYO15A, MED1, DLAT, MYOG, LOC145845, PLEKHH3, COG5, CCR10, MRS2, IL24, FOXP3, HNRNPA1, FYN, KCNK13, MIRLET7BHG, EEIG1, NXN, FAM110A, ZBED8L, ABCB6, EDN2, ETV4, GNPNAT1,
ADAMTS15, MGC12916, NDUFA12, MGME1, HS3ST3A1, MIR29A, NCOR1, CETN1, ERCC5, BAG5, LPCAT4, MIR611, GTF2I, ITPRIP, ARID3B, SPOUT1, CRADD, ALDH6A1, KRT13, N4BP2, PEX11G, NOB1, IRX5, FBXO16, DPP9,
FASTKD2, GCNT2, FRK, MEIS3, NBEA, DSTN, IFI30, KCNAB2, FAM107A, TOGARAM2, CHD6, CAPN1, CDC42SE1, ACADSB, PDP1, GLOD4, TOP6BL, OXLD1, GDF7, CPSF7, CCDC142, AOX1, ASL, MIX23, LOXL1,
MT1F, BAG4, C15orf40, PDCD6, AGPAT5, POLR1E, C6orf141, NUDCD2, OSBPL1A, IMPA2, KLC1, AKAP8, KRTAP10-7, DHH, ACTR1B, KLHL24, ASCC1, PIK3C2A, NMS, AP3S1, AVPI1, HYOU1, DNAJB9, LOC100505549, ATP1A1-AS1,
HNF4A, COL25A1, PIK3C3, EPHX2, DDRGK1, PIGX, MIRLET7I, LPIN2, ARMC7, CARINH, MIDN, AKT1, CSF1R, LRRC20, ANXA9, AP4B1, PHF14, EIF4A1, GPR142, CCNK, CADM3, MIR4491, KRTAP20-4, KLHDC1, FOXK2,
ABCC6, AFF4, MIR574, FGF22, LMNB1, C11orf58, ATP6V0B, ELAVL1, ENTPD7, FRAT2, LINC00612, MEX3A, TMEM132E-DT, CREB1, CLDN9, MIR3155B, MICOS13, FAM180B, LINC00482, MPST, CCDC85B, HEXB, CTNNBL1, BCORL1, AP1M1,
ABHD2, ANKRD37, CERS4, DESI1, APP, MIR4785, EIF2AK4, MIR149, KCNK15, PHAF1, INTS13, ASPHD2, FUCA2, ADAMTS10, GEM, CCDC102A, DUSP10, EBPL, LYPLA1, FAM43B, DDX21, FNDC1, OLMALINC, KCNN2, PANK2,
DMXL1, CLEC2B, FURIN, IDE, MIR129-2, DUSP11, DGCR5, LSM11, MOB3A, IL9, MYCNOS, COPZ2, GIMAP7, CX3CL1, ORC2, POLR2C, GABRA3, DNLZ, MRPL22, KIAA1191, NONO, GPCPD1, CNPY2, CIDEC, CFLAR-AS1,
BID, LOC440117, DTX1, CCDC181, E2F8, CHURC1, DOLPP1, CEP76, LOC100507217, GNB1, MS4A7, KCTD9, EXTL2, LOC101928991, EVPL, FLVCR2, PGPEP1, C3orf80, LINC02694, ARL2, DKFZP434A062, PLCH2, CYP27A1, C8orf33, PLCL2,
BYSL, PLAAT1, IDNK, MUC12, DPY19L2P3, PPP1R3E, JAZF1-AS1, BRD4, CREBRF, CMIP, NUDT5, FBXO47, MIR210, LOC154872, FBH1, JAG2, KIF21A, GSTT2, NPM1, ADGRL1, OR8G2P, MAL2, KDM8, ATP8B3, MARVELD2,
KMT2E, MCF2L2, BEST1, DEGS2, MAGEA1, KIF1B, GATAD2A, NPC1L1, BAGE2, DDX51, FRMD5, ARHGEF15, GNG10, GBP7, MIR330, ANAPC2, MTPN, PEX5L, MIR4655, GAS2, HTRA2, H3C13, MRPL50, AGFG2, LOC148413,
ITIH1, FBLN1, CCL15, FZD6, LRP10, AIPL1, ALKBH1, CYP2J2, FLNA, LINS1, AP2A2, DISP2, DENND5B, DHRS3, CDK9, DCPS, IGSF10, KCNMB3, CABIN1, EHMT2, PLD6, NSMF, ATP6V0D1, GDE1, LAMP3,
CUL1, EMG1, KPNA7, BTAF1, ATPAF1, BLOC1S5-TXNDC5, RBIS, CDKN2C, NIPSNAP3A, HAPLN1, NTHL1, MAPKAPK2, NSMAF, MIR4521, FOXN2, MIR647, CGGBP1, CYP27B1, BAP1, MIR662, FIG4, NFIA, HOXB4, KRTCAP2, CAPN11,
MEIOB, ANKRD18B, PPID, ADRA1B, ARL5C, ARMC8, PEX11A, HS1BP3, PLOD3, MIR3187, NBPF1, GABPA, PAGE4, LRP6, MSH6, MRGPRG-AS1, CCDC91, OAZ1, BIN1, GJA8, KTI12, LNX1, NME1-NME2, FSAF1, FANCG,
CNPY1, EP400P1, BDKRB1, CSE1L, NUP37, INSYN1, KRT3, EID3, DDX56, GSTO1, MCRS1, MIR549A, AK1, MAFG, KYAT3, PPDPF, CTBP2, PARD6A, NME4, DCAF8, CATSPERG, BAG6, CFAP300, NCKAP1, PLEKHF1,
NTRK1, NEURL1B, DNAL4, KIFBP, PMS1, LIAT1, CWC25, CCSAP, AGFG1, HAS2, DLEC1, MAP1LC3B, LOC100270746, NR3C1, GPX7, FANCD2, PLEKHN1, COL15A1, PGM2, DNPEP, HBBP1, HNRNPU, COL24A1, ATOSA, MPC1,
KLHL28, DLK1, POLG2, PPFIBP1, CAND2, FGFR1, FOXJ3, LRRC15, PLCG1, CCDC77, DBN1, MIR3646, ENOX1, LINC03042, FXYD4, PGLYRP2, MAP1S, MIAT, DRC10, PLSCR2, P3H4, GUSBP5, CPLX2, DDX42, NEIL2,
NCF1, NMB, PDGFRB, MAPK1IP1L, LMAN2L, C1QC, KSR1, DYNLRB2, NBPF7P, PLAGL1, LARP4, FKBP1B, HTR3A, KIAA1586, ALDOA, PDZRN3, IVD, NAA30, ALKBH5, LSM14B, MIR4669, GMPR, MRPL37, MYG1, ABCF2,
PMS2P5, PPP1R14C, BEND3, GORASP1, ABCB1, ESF1, GH1, CDH4, NALCN, N4BP2L1, LOC100132891, CFL1P1, DPY19L1, NDUFS3, MBL2, GRAMD1B, MYL12B, PPP1R11, FBXL2, PABIR1, LCN8, C2orf69, LEPROT, MAP3K8, RIOX2,
MIS18BP1, OIP5, LOC157273, GDF11, DNAJA4, COPB1, DDX20, HNRNPH1, KCNK10, EIF3K, IMMT, AMER3, PCDH9, PFN1, LRRN4CL, MIR4323, FUT2, CD320, ITGB5, PACSIN1, BRAT1, MIR199B, ETAA1, OAF, FLI1,
FIS1, BBS7, FEZ1, FAM90A1, F5, EFHD1, PICK1, FCGRT, KGD4, GDPD1, GCSH, C8orf44, NUDT18, CRY1, ANKEF1, LOC645752, LOC100505666, POLR3A, DIS3, ACSS1, CKS2, ABHD11, GMNN, CFAP69, DPYSL4

Set: MAZ
MYC-associated zinc finger protein (purine-binding transcription factor).  (NCBI Entrez Gene Database, 4150)
Link: http://www.ncbi.nlm.nih.gov/gene/4150
